Disease: Beryllium Disease
Species: Homo sapiens
Database: DisGeNET, curated associations
UMLS: C2350873
Class: Disease or Syndrome

Associated genes (11):
- HLA-DPB1 (major histocompatibility complex, class II, DP beta 1): score 0.32; CTD; 6 papers
- ACE (angiotensin I converting enzyme): score 0.31; CTD; 1 papers
- IL6 (interleukin 6): score 0.31; CTD; 1 papers
- TNF (tumor necrosis factor): score 0.31; CTD; 4 papers
- CD28 (CD28 molecule): score 0.30; CTD; 1 papers
- GCLM (glutamate-cysteine ligase modifier subunit): score 0.30; CTD; 1 papers
- HLA-DPB2 (major histocompatibility complex, class II, DP beta 2 (pseudogene)): score 0.30; CTD; 1 papers
- HLA-DRB1 (major histocompatibility complex, class II, DR beta 1): score 0.30; CTD; 2 papers
- IL2RA (interleukin 2 receptor subunit alpha): score 0.30; CTD; 1 papers
- TGFB1 (transforming growth factor beta 1): score 0.30; CTD; 2 papers
- BTNL2 (butyrophilin like 2): score 0.30; CTD; 1 papers
